Organism: Homo sapiens
Source: DisGeNET, all sources
Class: Neoplastic Process

Score 0.1 to 0.3 (127):
ACTB, ADAM10, PARP1, AKT1, ALK, APOE, APP, ASCL1, BARD1, CCND1, BCL2, BDNF, BRAF, CASP3, CASP8, CASR, CAT, CD44, CDK4, CDKN1B, CDKN2A, CHGA, CLU, CRK, MAPK14,
CTNNB1, DDX1, E2F1, EGFR, EGR1, ENO2, EPAS1, EPHB2, ESR1, FGF2, FGFR1, FOXO3, MTOR, GABPA, GDNF, GLI1, GRP, HTT, HIF1A, HMOX1, HSPA4, HTC2, IFNG, IGF1, IGF1R,
IGF2, IL1B, IL2, IL6, LMO1, MAOA, MAPT, MDM2, MMP2, MMP9, ABCC1, MYC, MYCN, NCAM1, NF1, NFE2L2, NGF, NGFR, NME1, NPY, NRAS, NTRK1, NTRK2, ODC1, OPRM1,
ABCB1, PIK3CA, PIK3CB, PIK3CD, PIK3CG, MAPK1, MAPK3, MAP2K7, PRNP, PSEN1, PTEN, PTGS2, RET, ROS1, SLC6A3, SNCA, SOD1, SST, STAT3, AURKA, TGM2, TH, TNF, TP53, TP73,
TPM3, VEGFA, VIP, CXCR4, AIMP2, TNFSF10, PHOX2B, GRAP2, DGCR2, ABCB6, AHSA1, RASSF1, CHP1, TBC1D9, SIRT1, TARDBP, BACE1, RNF19A, CHD5, POLDIP2, HDAC8, PINK1, ARHGAP24, LRRK2, LIN28B,
MIR34A, H3P10

Score below 0.1, mostly text-mined (2291):
ADCYAP1, APRT, ATRX, CASP9, CREB1, CUX1, EPHA3, EWSR1, GRPR, HFE, MFAP1, ATXN3, MME, MPZ, NBL1, PCNA, PPARG, MPHOSPH6, RHOV, AR, ATM, CASP1, CD34, CDK2, CDKN1A,
EPO, EZH2, GAPDH, GSK3B, LGALS1, MCL1, PTPN11, RARA, REST, CXCL12, SLC6A2, SSTR2, TCF3, TERT, TGFB1, TTR, KHSRP, PROM1, MYCNOS, CIB1, CASZ1, NBPF1, MICOS10-NBL1, ACHE, ARR3,
BMI1, CHEK1, DCC, DCX, EGF, EPHB6, FOS, GAP43, HCLS1, HPR, HSPB1, IFNA1, IFNA13, IFNB1, IGFBP2, IL2RB, CXCL8, MDK, MECP2, OPRL1, MAP2K1, PSEN2, SMS, SOX2, SPARC,
TNFRSF1B, VIM, MBD2, NUMBL, NR1I3, PSIP1, CAMTA1, SIGLEC7, BBC3, CD274, CHPT1, DHDDS, ALB, ATF4, B2M, CRMP1, CXADR, DBH, DDC, DDIT3, FN1, GATA3, HGF, HLA-C, HMGB1,
HOXC9, HRAS, HSPA5, STMN1, MARCKS, MDM4, MMP14, MSH3, NOS1, P2RX7, PARN, PDYN, PNOC, PRKAR1A, PRKCA, MAPK8, PTPRC, RARB, CCL2, SMN1, SMN2, SPG7, SRC, TLR3, TRPM2,
NRP1, TRIM13, PPARGC1A, KDM1A, NBAS, MARCKSL1, WLS, CASC15, MIR137, CXADRP1, ADRB2, FAS, FASLG, CALCR, CALR, CDC42, CDK6, CTAG1B, DECR1, DES, NQO1, ATN1, XRCC6, GSTP1, HDAC1,
HPRT1, HSPB2, ITIH4, JUN, KIT, LGALS3, LMNA, MAX, CD46, MEIS1, MAP3K5, CD99, MT-CO2, MYB, NAGLU, NOTCH1, NRF1, PENK, PLAT, PLK1, POU5F1, PPARA, PREP, S100B, SCN7A,
SDHB, SKP2, VAV1, ABCC3, DLK1, SQSTM1, HSPB3, NDRG1, KHDRBS1, SNHG1, CADM1, NBPF14, HPGDS, SGSM3, GAL, MZB1, HHAT, DIABLO, DNER, CTAG1A, MIR21, MIR17HG, POU5F1P3, POU5F1P4, AHR,
AKT2, BIN1, ANG, ANXA5, APAF1, BIRC5, CALM1, CALM2, CALM3, CCK, KRIT1, CD80, CDK5, CDKN1C, CCR6, CTSD, DFFA, DPYSL2, PTK2B, FOSB, GJA1, GLI2, GTF2H1, HDAC2, HMGA1,
HNF4A, HOXD@, HES1, HSP90AA1, ICAM1, IFI27, IGFBP5, IGFBP6, INSM1, ISL1, JUNB, JUND, KDR, KRAS, LEP, LRP1, MET, KITLG, MYBL2, NTF3, NTRK3, PAWR, PIM1, PLA2G1B, POU4F2,
PPT1, PRKCB, PSMD9, PTK2, PTPRA, ROCK1, SYP, TACR1, TFRC, UBE2N, UCHL1, VTN, YWHAZ, ZBTB17, NR4A3, TP63, BECN1, TNFRSF25, TNFRSF10D, AURKB, PTGES, HDAC9, HDAC6, DNM1L, UBE4B,
ZNRD2, DCTN6, NES, PNPLA6, IL24, KIF1B, DICER1, SMUG1, NUP62, B3GAT1, TMED7, DCTN4, TRPM7, NGB, CAMKMT, SESN2, HDAC10, SLC25A21, PRRT2, PLB1, TICAM2, MALAT1, TMED7-TICAM2, SNHG16, MTCO2P12,
H3P23, ADCYAP1R1, ADM, ADRB3, ANXA2, XIAP, APLP1, PHOX2A, AXL, BCHE, CASP2, RUNX3, CCND2, CD9, CD38, CDKN2B, CENPE, CLN3, CCR5, CNR1, KLF6, CRABP2, CREBBP, CRH, CSF2,
CSF3, CTLA4, DUSP2, ECE1, EDNRB, EFNB2, EFNB3, EPHA2, EMP3, ERBB2, ERBB4, ETS1, FGF13, FOXM1, FLT1, FLT3, FUS, B4GALNT1, GPC3, GLP1R, MCHR1, GRB2, GRN, NR3C1, GSR,
HLA-A, HNRNPA1, HOXD13, HSPA8, HTR2A, IDE, IL15, ING1, ITGA2, KCNH2, KIR3DL1, KNG1, L1CAM, RPSA, LDHA, MXD1, SMAD2, SMAD4, MAGEA1, MAGEA3, MAP2, MEIS2, MIF, MNAT1, MSX1,
MYCL, NUBP1, NEUROD1, NF2, NHLH2, NME2, NPY2R, PEBP1, PAEP, PAX3, PBX1, PDGFRB, PLA2G2A, POU4F1, PPARD, MAPK7, RELN, PTHLH, RAC1, RBM3, S100A4, S100A6, SFRP1, ITSN1, SLC6A8,
SLC19A1, SNAP25, SOD2, SPTBN1, SYN1, ADAM17, TBX2, PRDX2, THY1, TIMP2, TRH, TXN, UTRN, VHL, WT1, PRDM2, ARID1A, PLA2G6, PPM1D, ELP1, DENR, PSMG1, CES2, TRPA1, NOL3,
PIAS2, KLF4, SLIT2, ABCG2, MVP, BCL2L11, OPTN, ABCC4, RACK1, PDLIM5, TRIM16, CD226, HPSE, NPFFR2, RALBP1, RAB40B, CHEK2, PARK7, KLRK1, DKK1, CIC, SLC44A1, DAPK2, PRDX5, GREM1,
HIPK2, KCNIP3, NOX4, IL22, ZMYND10, WWOX, MEG3, LMO3, SLC12A9, ACKR3, CD248, NLN, IL21, WNK1, DUSP26, ZC3H12A, COASY, CD276, SRCIN1, MAGED4B, MTDH, FTMT, OPN4, SLCO6A1, PRUNE2,
GPC2, GSTK1, LINC01194, MIR146A, MIR181C, MIR186, MIR204, MIR205, MIR221, MIR34B, MIR338, NME1-NME2, MIR542, MAGED4, NBAT1, HOTAIR, MICA, KLRC4-KLRK1, COMMD3-BMI1, AADAC, ABCA2, ACAT1, ASIC2, ACO1, GRK2,
AGER, JAG1, NR0B1, AHCY, ALOX5, ALOX15, ANK2, ANXA1, APC, APLP2, ARG1, ARG2, ARRB2, ASPH, ZFHX3, ATR, KIF1A, AVP, BACH1, BAK1, BAX, BMP2, CACNA1C, CALCA, CAMK4,
CAST, CASP4, CASP10, SERPINH1, CD19, CD40LG, CD47, CD59, CD81, CDA, CDK1, CDK11B, CDK9, CDKN2C, CDKN3, CEBPA, CFL1, CHAT, CHGB, CHKA, CHRNA4, CNTF, COL11A2, SLC31A1, CRYZ,
CSK, CCN2, CTH, CTSL, CYP19A1, CYP26A1, DAB1, DCK, DHCR24, DLD, DLG4, DMBT1, DNASE1, RCAN1, E2F2, E2F3, S1PR1, EDN1, EDNRA, ELAVL4, ELK1, ENO1, EXTL1, FCGR3A, FGF1,
FHIT, FOXO1, FXN, FTH1, GCG, GH1, GLB1, GCLC, GRM8, HK2, HLA-B, HLA-G, HNRNPK, HOXB5, HOXD8, HSPA1A, HSPA1B, HSPA9, HSPD1, HTR1A, HTR1B, HTR2C, HTR4, TNC, ID2,
IFNA2, IGFBP3, IL4, IL7R, INCENP, INSRR, ITGA5, ITPR1, ITPR2, ITPR3, KCNJ2, KIR2DL2, KRT19, LDLR, LEPR, LGALS3BP, LIF, LIG1, MAOB, MAT1A, MATK, MCM7, MGMT, CIITA, KMT2A,
MUC1, MXI1, NAP1L1, NUCLEOLIN, NDN, NEFL, NEO1, NFE2L1, NFIC, NFKB1, NNAT, NOS2, NOTCH3, NPM1, SLC11A2, NRDC, YBX1, NT5E, P4HB, PAH, PAM, SERPINA5, PCSK1, PDCD1, PIN1,
PLA2G4A, PLXNA2, PML, POMC, PPP2R2B, PTPA, PRKDC, MAPK9, EIF2AK2, PRL, PROX1, PSMC5, PTBP1, PTCH1, PTN, PTPN1, PTPRD, PTPRF, PVALB, PXN, MOK, RAN, RAP1A, RARG, PLAAT4,
RELA, RGS4, RNPEP, SCN10A, SCT, CX3CL1, SEL1L, FBXW4, SKP1, SLC1A5, SLC2A1, SLC16A1, SMARCA4, SMARCB1, SP1, SPR, STAT5A, STAT5B, STK11, SYT1, TAC1, TAT, TAFAZZIN, TBP, TFE3,
THBS1, TIAM1, TIMP1, NR2E1, TOP2B, TP53BP2, CRISP2, TRPC1, TWIST1, UBE3A, UCK2, VDAC1, VIPR1, TRPV1, WNT1, XK, SCG2, SCLC1, USP7, RASSF7, ST8SIA2, TAM, GATD3, MAD1L1, ULK1,
RGS5, CPZ, LMO4, LGR5, MADD, PEA15, TNFRSF10C, SUCLA2, GALR2, NRP2, CFLAR, HDAC3, ALDH1A2, NR1I2, ARHGEF7, SPHK1, F2RL3, SOCS3, PKMYT1, TMSB10, DCLK1, XPR1, UBE4A, NTN1, BAG3,
SNCAIP, MELK, MFN2, HDAC5, CHAF1A, EFS, CCT4, ARID3B, CTCF, CERS1, PLK4, CHL1, KDM5B, LILRB1, KCNQ1OT1, METAP2, TMSB15A, DEPP1, FAM107A, PRAF2, NLRP1, MMRN1, TPX2, ACIN1, ZNF423,
MCF2L2, SPART, KDM6B, ARC, FBXW11, NCSTN, ZFPM2, KCNH4, BRD4, PTPN22, AATF, PABPC1, FOXD3, FOXP1, DKK3, DISC1, RABGEF1, TMEM97, ERVW-1, TRAT1, LEF1, HSPA14, NT5C3A, DCDC2, SIRT6,
RAB6B, GDE1, RTEL1, SHC3, GDAP1, CYTL1, TERF2IP, SMOX, LRRN3, XAF1, PACC1, QRSL1, URGCP, DNAJC11, KDM3A, AJAP1, PCDHB@, PCNP, NDRG2, ARID1B, KIDINS220, LRRN1, CIP2A, TRIB3, PRUNE1,
NTN4, IFIH1, GORASP1, CERK, MAPKAP1, BIRC7, LIN28A, HAND2-AS1, COL18A1, MXD3, UCK1, RASSF5, DTNBP1, MEGF10, SPZ1, LINC00467, WNT3A, FRMD7, RSAD2, TP53INP1, NLRP3, KCNH8, UNC5D, PRICKLE1, FAM163A,
PDIK1L, SILC1, CLYBL, PRSS55, ZBTB38, PGP, TMSB15B, ZAR1, PWAR4, HES5, HAGLR, MIR106A, MIR107, MIR10A, MIR132, MIR149, MIR17, MIR184, MIR19B1, MIR20A, MIR200A, MIR214, MIR29B1, MIR29B2, MIR34C,
MIR93, MIAT, MIR335, MIR337, MIR380, MIR410, MIR497, MIR455, MIR487B, MIR421, MIR558, ATXN8, DNLZ, CD24, H3C9P, MIR2110, GATD3B, PERCC1, NAT1, ABCA1, ACADM, ASIC1, ACTG1, ACTN4, ACVRL1,
ACY1, ADCY2, ADH1A, ADH7, ADK, ADRA2A, AGRP, AGT, ALCAM, ALDH1A1, ALDH1A3, ALDOC, AKR1B1, ALOX12, ALPI, ALPP, ALX3, ANGPT2, APBB1, APBB2, APEH, APOA1, APOC1, APOD, KLK3,
ARF3, BMAL1, ARSA, ARSF, ASPA, ATF1, ATF3, ATP2B4, ATP7A, BAD, ADGRB1, BBS2, BCL2L2, BCR, BCS1L, BGLAP, BGN, BIK, BLK, BLM, BMP4, BMP6, BMPR2, BNIP3, BRCA1,
BSG, KLF9, BTK, TSPO, C1QBP, SERPING1, C5, C5AR1, MPPED2, CA1, CA2, CA8, CA9, CA11, CALB1, CAMK2B, CAMK2G, CAMP, CAPG, CAV1, RUNX2, RUNX1, CBS, CCNB1, CCNE1,
CCNG2, CCNT1, CD1A, CD4, CD8A, CD14, MS4A1, CD86, TNFRSF8, CD40, CD68, CDC6, CDC20, CDC25B, CDH1, CDH2, CDH5, CDH13, CDK7, CDKN2D, CDR1, CEACAM5, CEBPD, RCBTB2, CHM,
CHN1, CHN2, CHRNA3, CHRNA7, ERCC8, CLCN4, TPP1, CLTA, CLTC, CMA1, CMKLR1, CNN1, CNR2, COL5A2, COMT, CORT, COX8A, CPD, CRABP1, ATF2, CREM, CRHR1, CRKL, CRP, CRYAB,
CRYGC, CSF1, CSF1R, CSF3R, CSH1, CSH2, CSNK1E, VCAN, NCAN, CST3, CTBP2, CTNNA2, CTSB, CX3CR1, CYBB, CYLD, CYP2D6, CYP3A4, CYP3A5, DAP, DAPK1, DAPK3, DAXX, BRINP1, DCN,
GADD45A, DDT, DHX9, DFFB, DHPS, SEPTIN1, DIO3, DNAH8, DNM2, DNMT3B, DPP6, DPYS, DPYSL3, DRD2, DSC3, HBEGF, DTYMK, DUSP5, DUSP6, DVL1, DVL3, E2F4, E2F5, EBF1, TYMP,
LPAR1, EEF2, EGR2, EIF4G2, EIF5A, ELAVL2, ELF4, ENDOG, EPHB1, EPOR, ERBB3, ERCC1, ERCC4, ERCC5, ERCC6, ERN1, ESR2, ESRRA, ETFA, ETV1, ETV4, ETV5, EYA2, F2R, F2RL1,
F3, F9, F10, FABP7, BPTF, FCGR2A, FCGR3B, FCN2, FDXR, FGA, FGF6, FGF8, FGFR3, FGFR2, FGFR4, FH, FHL2, VEGFD, FKBP4, FLI1, MLANA, FLNB, FLT3LG, FLT4, FMR1,
FPR1, FRA2C, FRA14B, ACKR1, FYN, G6PC1, G6PD, GABRB2, GABRB3, GAD1, GART, GAS1, GATA2, GATA4, GBA1, GCH1, GCHFR, GCNT1, GDF1, GDF2, GEM, GFAP, GFRA2, GFRA3, GHRH,
CBLIF, GJA5, GJB2, GLC3B, GCLM, GLDC, GLI3, GLS, GLRX, GLUD2, GNAS, GNB2, GPM6A, FFAR1, GPX1, GRB10, RAPGEF1, GRIA2, GRM1, GRM2, GRM3, GRM5, PDIA3, GSTM1, GSTZ1,
MSH6, GUSB, GYPE, GUCY2D, H1-2, HAS3, HBB, HCFC1, HCRTR1, NRG1, HIC1, ZBTB48, MNX1, HLA-E, HNRNPC, TLX1, TLX2, HOXA7, HOXB@, HOXB1, HOXB2, HOXB3, HOXB4, HOXB6, HOXB7,
HOXB8, HOXB9, HOXC6, HOXD1, HOXD9, HP, HPCAL1, PRMT1, HSF1, HSPA2, HSPE1, HTR7, IAPP, IARS1, ICA1, ICAM2, ID3, IFIT2, IFNAR1, IFNAR2, IGFBP4, IGFBP7, IGHG3, RBPJ, IL1A,
IL2RA, IL3, IL6R, IL7, IL11, IL12A, IL12RB1, IL13, TNFRSF9, IL18, ILK, ING2, CXCL10, INSR, IRAK1, IREB2, IRF1, IRF2, IRS1, ITGA2B, ITGA3, ITGA4, ITGAV, EIF6, JAK2,
CD82, KCNJ3, KCNJ5, KIF3C, KIF5B, KLC1, KRT1, KRT6A, LAG3, LAMC2, LBR, LDHB, LDHC, LGALS4, LGALS7, LIFR, LIG3, LIG4, LIMK2, LNPEP, LTA, LYN, EPCAM, MAD2L1, SMAD7,
MAG, MAP1B, MAT2A, MAZ, MB, MCAM, RAB8A, MEN1, MFGE8, MGAT2, MGAT5, MGST1, MLF1, MOS, MPST, MRC1, MRE11, MSH2, MSI1, MSR1, MSRA, MT3, MTAP, MTHFR, MTR,
RNR2, MMUT, MYD88, GADD45B, MYO5A, MYO10, MYOG, PPP1R12A, NDUFV2, NEDD9, NEFH, NELL1, NELL2, NEUROG1, NFATC2, NFIA, NFIB, NFIX, NFYB, NHLH1, NKX2-2, NMB, NME3, NME4, NQO2,
NNMT, NOTCH2, NOVA2, PNP, NPC1, NPPA, NPTX2, NPY1R, NPY5R, NRGN, NSF, ROR1, ROR2, NTS, NUCB2, NUP98, NR4A2, OAZ1, OAZ2, OCA2, OGDH, OPRK1, OSM, OXA1L, OXT,
OXTR, P2RX1, P2RX3, P2RX4, P2RX5, P2RY1, P2RY2, P2RY4, P2RY6, PA2G4, PCSK6, PRDX1, SERPINE1, PRKN, PCDH7, PCMT1, PDGFA, PDGFRA, PDK1, ENPP2, PECAM1, PEG3, PER1, PEX14, PFKFB3,
PGF, PGK1, ABCB4, PHB1, SERPINE2, PIK3C2B, PIK3R1, PIK3R2, PIP, PITX3, PKNOX1, PMAIP1, PNMT, PPP2CA, PPP3CB, PPP3R1, PPP5C, PRB1, PRKAA1, PRKAA2, PRKAB1, PRKCE, PRKCI, MAPK10, PRPH,
PRPS1, LGMN, PSMD4, PTGDR, PTGER2, PTH1R, PTMA, PTMAP4, PTPN6, PTPN14, PVR, NECTIN1, PVT1, RAB1A, RAD51, RAD52, RAF1, RAG1, RAP1B, RAP2B, RARRES2, RASGRF1, RB1, RBBP4, RBL2,
REL, RENBP, RFC1, RFC2, RFX1, RGS2, RGS16, RHD, RHO, RMRP, RNH1, ROBO2, RORA, RORB, RP1, RPE65, RPS6KA3, RPS6KB1, RRBP1, RXRA, RXRB, RYR2, S100A1, S100A10, S100A12,
SAA1, SAA2, TSPAN31, ATXN2, SCN1A, SCNN1A, CCL5, CCL7, CCL18, CCL20, XCL1, SDC1, SDHA, SDHC, SDHD, SELE, SELP, SELPLG, MAP2K4, SET, SFPQ, SRSF1, SRSF3, SRSF6, SGCB,
SGK1, SHBG, SHC1, SHMT2, SIAH1, ST8SIA1, SIX1, SKIL, SLC1A1, SLC2A3, SLC3A2, SLC5A5, SLC6A4, SLC8A3, SLC11A1, SLC12A3, SLC18A1, SLC18A2, SLC25A1, SLPI, SNAI2, SMO, SNCB, SNRPN, SOD3,
SORL1, SOS1, SOX5, SOX9, SOX10, SP3, SPINK1, SPP1, SREBF1, SREBF2, SSBP1, SSR2, SSX2, SSX4, STAT1, STAT2, STAT4, STAU1, STIM1, CDKL5, SULT1C2, SYK, TAF2, TAF12, TAF13,
TAP1, TAP2, TAPBP, TBX5, TBXA2R, ELOC, TCF4, TCF7, ZEB1, TRBV20OR9-2, PPP1R11, TEAD4, TEK, TERF2, TFAP2B, TFAP2C, TFAP4, TGFA, TGFB2, TGFBR1, TGFBR3, THBS2, THPO, THRA, TIMP3,
NKX2-1, TLE1, TLR2, TLR4, TSPAN8, TMOD1, TMSB4X, TNFAIP1, TOP1, TPD52, TPH1, TPI1, HSP90B1, TRAF2, HSP90B2P, TRPC3, TSC1, TSC2, TXNRD1, TYMS, TYR, TYRP1, UBB, UBA7, UBE2I,
SUMO1, UCP2, UCP3, UQCRFS1, UVRAG, VCAM1, VDR, VGF, VIPR2, VRK2, WARS1, WAS, WEE1, WNT3, WNT5A, WNT7A, XBP1, XBP1P1, XIST, XPA, XPNPEP1, CNBP, MZF1, ZNF236, SLC30A3,
MAP3K12, MEMO1, LRP8, EVI5, BTG2, FZD5, SEMA3B, MANF, RAB7A, ST8SIA4, TFEB, GHS, MAFK, TFPI2, MROS, ADAM12, FOSL1, AAAS, HMGA2, NPRL3, MIA, GDF5, NRIP1, USP9X, H4C9,
AXIN2, BAP1, FZD1, FZD6, H4C1, H4C4, H4C6, H4C12, H4C11, H4C3, H4C8, H4C2, H4C5, H4C13, H4C14, NR0B2, RECK, CUL1, RAE1, ENC1, YARS1, RRP1, TNFSF11, STC2, USO1,
NPFF, HSD17B6, PTCH2, SOCS1, DYNLL1, TNKS, IRS2, EIF3I, B4GALT3, RIPK1, TNFSF9, ADAM23, PABPC4, SNAP23, TNFRSF10B, TRIM24, IL18R1, CDKL1, IQGAP1, HCAR3, KAT2B, CDK5R1, APLN, PER3, PER2,
SYNJ1, FUBP1, ENDOU, HERC2, SNURF, RAB29, BTRC, RNF8, ARTN, SART1, USP14, P2RX6, KCNQ4, HGS, ARHGEF2, LGI1, DLGAP1, MSC, CRLF1, DHRS3, MAPKAPK2, PIWIL1, S1PR2, ASIC3, MMP20,
ADIPOQ, ECEL1, ITM2B, GSTO1, EIF2AK3, ATG5, ROCK2, SLC25A27, TBPL1, EEF1E1, TMEM59, BAG2, CIRSR, BCAR1, CLOCK, APOBEC3B, NCOR2, RGS6, ISG15, DEPDC5, N4BP1, ECE2, DOCK4, SART3, HDAC4,
PCLAF, MATR3, DLGAP5, CUL7, GAB2, POM121, FIG4, WASHC5, SRGAP3, ARNT2, SLC23A2, RBX1, HNRNPDL, SCO2, AKT3, NAALADL1, PARP2, PARP3, SH2D3C, EDIL3, TSPAN5, TSPAN3, ACTR1B, TRAP1, NAMPT,
TOB1, EBI3, CEBPZ, ZNF197, SERF2, MPHOSPH9, FLOT1, GPA33, LRRC17, HNRNPR, RAMP1, PAK4, CTPP, TNIP1, B3GNT3, WARS2, SEMA3A, TUBB3, TUBB4A, CPQ, RAPGEF3, YAP1, RBM14, C1D, MCRS1,
FST, SLC9A6, NXF1, SYNCRIP, STK25, DEAF1, CHERP, ATG7, CXCL13, ARFGEF2, SLC34A2, MRPL28, MTHFS, SMC2, HEXIM1, TXNIP, PDPN, POSTN, RGS14, IGF2BP1, CAMKK2, EBP, GMEB1, YME1L1, STAG2,
NCKAP1, WASF3, FRS2, PPP1R13L, PGRMC1, SMR3B, C1QL1, RAB10, TCERG1, EHMT2, SUB1, PRDX3, SEC61B, TMED2, LMAN2, CKAP4, IMMT, SDS, TLK2, ADAP1, CNMD, UBE2C, RAPGEF4, STMN2, TPPP,
WDR5, ADAMTS13, ATE1, PTPRT, PTP4A3, BAZ2A, WIF1, TREX1, MGLL, PHLDA1, SBNO2, SNW1, P2RX2, TRIM32, NT5C2, FAIM2, CNOT1, KDM4B, WDTC1, SMG1, NMNAT2, ERP44, RRP1B, CUL9, STAB1,
JMJD6, PLCB1, CAMSAP2, WWC1, AGTPBP1, SYNM, USP24, ARHGEF18, ATP13A2, SIRT5, SIRT4, NCS1, HEY1, QPRT, PES1, SUZ12, CABIN1, ZNF281, SEC14L2, ZNF346, PADI4, AMACR, CD2AP, PPP1R15A, AIPL1,
QPCT, GCA, BAMBI, CHRDL2, WWTR1, SIN3A, KANK2, SH2B1, CHMP2B, LRP10, WSB1, PRPF31, KIFBP, PHGDH, FBXL5, FBXO5, ERAL1, FGF21, HSPB8, INTS6, AGO1, MYEOV, PABPC1P1, RNF11, BEX3,
CACYBP, AGO2, GLS2, MCAT, HTRA2, MAT2B, TOR2A, EML4, IGHV1-12, DLL1, MCTS1, SETD2, SCG3, NXT1, PYCARD, GRHL1, SENP1, PCDHB1, UBQLN1, NOP53, SCAPER, RRM2B, GALNT9, SLC45A1, TAS2R16,
TAS2R13, TAS2R10, ASCC1, PI15, LAP3, ATL1, APH1A, COPS4, CRBN, DUSP13B, IGF2-AS, PHF20, CCDC174, CEND1, RSRC1, NGRN, ATRAID, LCMT1, VCX3A, GTSE1, PCF11, TPPP3, NLK, BCL11A, TPCN1,
BCO1, FAM3B, TLR9, NANS, ERRFI1, NLGN3, DNAJC10, XRN1, KRT20, DDX4, NDUFB11, HES2, OTUD4, AHI1, APTX, CC2D1A, QRICH1, BCOR, DUSP23, SDHAF2, TESC, LAMTOR1, SLC52A1, FANCL, SBNO1,
IMP3, RHOT1, ZNF331, ASIC4, SLC30A10, SOX6, ITLN1, POMGNT1, AMBRA1, LYAR, VPS35, PAG1, SELENOS, BRK1, CISD1, PSENEN, ASH1L, ZKSCAN7, UNC45A, SULF2, CFC1, CTNNBL1, BEX4, CYP26B1, ASAH2,
NPDC1, RETN, SPHK2, COXFA4L2, XAB2, CTNNBIP1, PDXP, TWSG1, CD177, PAK5, VANGL2, CBX8, BIRC6, PLEKHG5, TENM2, XPO5, HACE1, SEMA6A, STIM2, HCN3, HES4, CCAR2, PTBP2, UBL5, BACH2,
NIF3L1, GAS5, NEUROG2, ERVK-6, TSPYL2, GOLPH3, SMOC1, LRRC4, SLC39A8, ERAP2, NSD1, ZMAT3, GMCL1, GMCL2, HHIP, GIGYF1, PDIA2, BCL11B, RTN4R, AACS, RASL11B, TRPM8, ASPSCR1, FTO, CHAC1,
DHX58, SLC52A2, GALNT14, TIPE2, MCPH1, SUGCT, CLMN, HDAC11, GGNBP2, ATAT1, PANK2, EDC3, CHD9, NAA50, WDR26, PPP1R2C, ASXL3, GDPD5, STMN4, NDEL1, TXNDC5, CLPB, MAP1LC3B, MED25, RAB1B,
CCM2, CTTNBP2, MAGT1, NOA1, PHF6, VMA22, LZIC, DOT1L, SYVN1, MCHR2, KDM2B, LOXL3, TXNDC17, RIOX2, PTPN5, ZSCAN10, MASTL, RITA1, SNHG7, DCLK3, PNPT1, NAV1, NAV2, UBE3B, SHF,
MCU, LRSAM1, UBXN11, SLFN11, ACY3, NDUFAF2, MTG1, SCGB3A1, FOXP2, EGLN3, CAVIN3, NACC1, CDCA5, HENMT1, CYGB, ESCO1, OSBPL1A, RBP7, LRG1, EXOSC6, TMEM132D, H4C16, TPPP2, MFSD12, HSPB6,
OSCP1, TSACC, CMPK2, NEU4, IL31RA, NCOA7, PACRG, RALYL, HDX, CTCFL, NRSN1, SIRPA, PIWIL4, PRIMA1, PWAR1, MGAT5B, C1orf52, COMMD1, GAREM2, LINC01010, NKAIN2, CDCA2, DNAAF4, PRICKLE2, RASSF6,
QSOX2, CRYGEP, RDM1, CMYA5, C9orf72, TBCEL, REEP3, ARMC12, LEMD2, FNDC5, NEGR1, SEC14L3, NPAS4, NEAT1, FOXR1, LYPD5, ALKAL2, FRYL, MROCKI, DLX6-AS1, TRIM59, CLEC4D, RAB7B, HSR, TAS2R62P,
TFAP2E, GADL1, RD3, NBPF7P, ARSH, TUBB2B, RAB15, CENPS, RTL1, MIR100HG, SH2D5, NBPF17P, MIR10B, MIR122, MIR125B1, MIR128-1, MIR134, MIR141, MIR144, MIR145, MIR15A, MIR15B, MIR18A, MIR181A2, MIR182,
MIR185, MIR192, MIR19A, MIR200B, MIR203A, MIR206, MIR211, MIR22, MIR223, MIR24-1, MIR25, MIR27A, MIR27B, MIR29A, MIR296, MIR29C, MIR30A, MIR92A1, DDI1, MIR323A, MIR340, MIR342, MIR376C, MIR373, CISD2,
MIR375, MIR381, MIR424, DUXAP9, SSX4B, MIR449A, H4C15, MIR362, MIR363, MIR451A, MIR488, MIR202, MIR432, MIR494, MIR193B, MIR520F, MIR517A, MIR503, MIR506, RASSF10, NORAD, PRB2, LGALS7B, IQCJ, MIR572,
MIR580, MIR591, MIR595, MIR653, MIR659, MIR663A, SSX2B, MEMO1P1, CDK11A, CCR2, MIR675, MIR665, MIR708, MIR885, C20orf181, KIR2DS2, MIR1246, MIR1247, MIR1303, PCNA-AS1, MIR3934, TGFBR3L, RBM14-RBM4, CENPS-CORT, BCL2L2-PABPN1,
P2RX5-TAX1BP3, MIR4487, ERVK-20, H3P12, PINK1-AS, FOXD3-AS1, ETS1-AS1, LOC102724250, LINC02210-CRHR1, UPK3B, CNE-2, EEF1AKMT4-ECE2, LOC110806263, H3P9, H3P19, H3P40

Disease: Central neuroblastoma
UMLS: C0700095
